FOXP2
Homo sapiens, miEAA, miRTarBase mature

microRNAs (15):
- hsa-miR-1273h-3p
- hsa-miR-129-5p
- hsa-miR-190a-5p
- hsa-miR-2467-3p
- hsa-miR-3613-3p
- hsa-miR-3678-3p
- hsa-miR-3680-3p
- hsa-miR-4422
- hsa-miR-450b-5p
- hsa-miR-507
- hsa-miR-548p
- hsa-miR-557
- hsa-miR-6516-5p
- hsa-miR-6835-3p
- hsa-miR-95-5p
